GO term: intercellular bridge organization
Species: Homo sapiens
Database: Gene Ontology annotations
Description: A process that is carried out at the cellular level which results in the assembly, arrangement of constituent parts, or disassembly of the intracellular bridge. An intracellular bridge is a direct link between the cytoplasms of sister cells that allows cells to communicate with one another.
Identifier: GO:0043063
Synonyms: intercellular bridge organisation
Parent terms: is a extracellular structure organization
Aspect: biological process
Evidence codes: IBA biological aspect of ancestor; IEA electronic annotation; IMP mutant phenotype; ISS sequence or structural similarity

Genes annotated directly (2):
- OSGIN1 (oxidative stress induced growth inhibitor 1): involved in, IMP PMID:38442170
- TEX14 (testis expressed 14, intercellular bridge forming factor): involved in, IEA; ISS; IBA
